# EEF2

Organism: Homo sapiens
Source: miEAA, NPInter precursor

microRNAs (4):
hsa-mir-222, hsa-mir-320a, hsa-mir-99b, hsa-mir-107
